# Familial pseudohyperkalemia

Organism: Homo sapiens
Source: Orphanet rare diseases and associated genes

Familial pseudohyperkalemia (FP) is an inherited, mild, non-hemolytic subtype of hereditary stomatocytosis that is associated with a temperature-dependent anomaly in red cell membrane permeability to potassium that leads to high in vitro potassium levels in samples stored below 37 C. FP is not associated with additional hematological abnormalities, although affected individuals may show some mild abnormalities like macrocytosis.

Associated genes (1):
- ABCB6 (ATP binding cassette subfamily B member 6 (LAN blood group)): disease-causing germline mutation(s) (gain of function), PMID:23180570 PMID:24947683

Identifier: ORPHA:90044
Parent terms: is a Hereditary stomatocytosis
